GO0042523 positive regulation of tyrosine phosphorylation of stat5 protein
Mus musculus, miEAA, miRWalk GO mature

microRNAs (10):
mmu-miR-149-5p, mmu-miR-15a-5p, mmu-miR-17-5p, mmu-miR-1a-3p, mmu-miR-221-3p, mmu-miR-222-3p, mmu-miR-362-5p, mmu-miR-375-3p, mmu-miR-494-3p, mmu-miR-7b-5p
